Organism: Schizosaccharomyces pombe
Source: Gene Ontology annotations
Aspect: molecular function
Evidence codes: IBA biological aspect of ancestor; IEA electronic annotation; ISS sequence or structural similarity

Genes annotated directly (1):
- pdf1 (palmitoyl protein thioesterase/ dolichol pyrophosphate phosphatase fusion protein Pdf1): enables, IEA; ISS; IBA

GO term: dolichyldiphosphatase activity
Catalysis of the reaction: a di-trans,poly-cis-dolichyl diphosphate + H2O = a di-trans,poly-cis-dolichyl phosphate + phosphate + H+.
Identifier: GO:0047874
Parent terms: is a polyprenyl diphosphate phosphatase activity
